Organism: Homo sapiens
Source: miEAA, miRTarBase mature

microRNAs (140):
- hsa-miR-6800-3p
- hsa-miR-6759-5p
- hsa-miR-661
- hsa-miR-3680-3p
- hsa-miR-6742-3p
- hsa-miR-3175
- hsa-miR-4697-5p
- hsa-miR-5009-3p
- hsa-miR-153-5p
- hsa-miR-1237-5p
- hsa-miR-6892-3p
- hsa-miR-6799-5p
- hsa-miR-2682-3p
- hsa-miR-574-5p
- hsa-miR-92a-2-5p
- hsa-miR-625-5p
- hsa-miR-4469
- hsa-miR-6782-5p
- hsa-miR-4472
- hsa-miR-3907
- hsa-miR-211-5p
- hsa-miR-149-3p
- hsa-miR-507
- hsa-miR-6515-3p
- hsa-miR-3689b-5p
- hsa-miR-8085
- hsa-miR-1273h-5p
- hsa-miR-3689a-3p
- hsa-miR-328-5p
- hsa-miR-4712-3p
- hsa-miR-4781-5p
- hsa-miR-557
- hsa-miR-4665-5p
- hsa-miR-450b-5p
- hsa-miR-4531
- hsa-miR-204-5p
- hsa-miR-3689e
- hsa-miR-5010-5p
- hsa-miR-4306
- hsa-miR-6779-5p
- hsa-miR-6780a-5p
- hsa-miR-4659a-3p
- hsa-miR-6781-3p
- hsa-miR-7113-3p
- hsa-miR-541-5p
- hsa-miR-3689c
- hsa-miR-3124-3p
- hsa-miR-4644
- hsa-miR-1233-5p
- hsa-miR-6747-5p
- hsa-miR-6873-3p
- hsa-miR-6809-3p
- hsa-miR-4261
- hsa-miR-4723-5p
- hsa-miR-129-5p
- hsa-miR-3689a-5p
- hsa-miR-6785-5p
- hsa-miR-194-5p
- hsa-miR-6793-5p
- hsa-miR-6818-5p
- hsa-miR-620
- hsa-miR-130b-5p
- hsa-miR-3183
- hsa-miR-4659b-3p
- hsa-miR-10b-5p
- hsa-miR-29b-2-5p
- hsa-miR-5698
- hsa-miR-302a-5p
- hsa-miR-4661-3p
- hsa-miR-6812-3p
- hsa-miR-3202
- hsa-miR-3689f
- hsa-miR-7111-5p
- hsa-miR-6501-3p
- hsa-miR-4455
- hsa-miR-2276-5p
- hsa-miR-4768-5p
- hsa-miR-10a-5p
- hsa-miR-4263
- hsa-miR-4685-3p
- hsa-miR-6867-5p
- hsa-miR-5001-3p
- hsa-miR-6839-3p
- hsa-miR-1275
- hsa-miR-875-5p
- hsa-miR-3144-5p
- hsa-miR-1245b-3p
- hsa-miR-33b-5p
- hsa-miR-7110-3p
- hsa-miR-6766-5p
- hsa-miR-6748-5p
- hsa-miR-3144-3p
- hsa-miR-6817-3p
- hsa-miR-30b-3p
- hsa-miR-4287
- hsa-miR-3685
- hsa-miR-6741-3p
- hsa-miR-3689b-3p
- hsa-miR-384
- hsa-miR-6861-5p
- hsa-miR-4728-5p
- hsa-miR-4753-3p
- hsa-miR-5196-5p
- hsa-miR-2277-5p
- hsa-miR-548as-3p
- hsa-miR-6756-5p
- hsa-miR-4651
- hsa-miR-6832-3p
- hsa-miR-4646-3p
- hsa-miR-4723-3p
- hsa-miR-629-5p
- hsa-miR-642a-5p
- hsa-miR-6833-3p
- hsa-miR-4747-5p
- hsa-miR-6875-3p
- hsa-miR-6867-3p
- hsa-miR-6731-5p
- hsa-miR-299-3p
- hsa-miR-3650
- hsa-miR-7106-5p
- hsa-miR-608
- hsa-miR-6870-5p
- hsa-miR-6778-5p
- hsa-miR-6732-3p
- hsa-miR-6769b-3p
- hsa-miR-6804-5p
- hsa-miR-548p
- hsa-miR-4525
- hsa-miR-576-5p
- hsa-miR-6845-3p
- hsa-miR-33a-5p
- hsa-miR-555
- hsa-miR-1270
- hsa-miR-6883-5p
- hsa-miR-7850-5p
- hsa-miR-1236-3p
- hsa-miR-185-5p
- hsa-miR-4488
- hsa-miR-4447
- hsa-miR-6885-5p

microRNA set: ONECUT3
